# Mouse 117 Pvalb

Organism: Mus musculus
Source: Enrichr library Allen Brain Atlas 10x scRNA 2021
Set type: marker genes of a cell type
Resource: https://portal.brain-map.org/

Up-regulated or higher (12):
Cox6a2, Esrrg, Fkbp2, Gm31218, Gpr176, Gsdme, Lancl1, Ndufa12, Nxph2, Pals2, Phlda1, Ttc39b

Down-regulated or lower (42):
Akt3, Aplp1, Arfgef3, Arpp21, Brinp1, Bsn, Cacna1c, Camk2b, Camk4, Cdk14, Csmd2, Ctxn1, Dync1i1, Edil3, Enc1, Faim2, Frmpd4, Frrs1l, Gpr158, Grid1, Grid2, Grin2a, Hecw1, Itm2c, Lingo2,
Lrrc7, Marchf1, Marcks, Pcdh10, Pcdh17, Pcsk2, Pde1a, Prickle1, Prkcg, Rbfox3, Ryr2, Gda, Snca, Spag5, Tmsb10b, Tppp, Wasf1
